prune belly syndrome
Homo sapiens, GenCC gene-disease validity submissions

Identifier: MONDO:0007032

Genes (1):
- CHRM3 (cholinergic receptor muscarinic 3): strong (autosomal recessive, Labcorp Genetics (formerly Invitae)) PMID:10944224 PMID:22077972; supportive (autosomal dominant, Orphanet) PMID:22077972
